Organism: Bos taurus
Source: Gene Ontology annotations
Aspect: molecular function
Evidence codes: EXP inferred from experiment; IEA electronic annotation; ISS sequence or structural similarity

Genes annotated directly (2):
- PLCB4: enables, EXP PMID:8407970; IEA
- PLCB2: enables, IEA

Genes annotated directly: enables, ISS; IEA (4):
PLCB1, PLCD1, PLCD4, PLCG1

GO term: phosphatidylinositol phospholipase C activity
Catalysis of the reaction: a 1,2-diacyl-sn-glycero-3-phospho-(1D-myo-inositol) + H2O = 1D-myo-inositol 1-phosphate + a 1,2-diacyl-sn-glycerol + H+.
Identifier: GO:0120548
Synonyms: phosphatidylinositol phospholipase C-type activity
Parent terms: is a C-type glycerophospholipase activity
